Structure: somite 29
Species: Mus musculus
Database: Alliance of Genome Resources curated wild-type expression
Identifier: EMAPA:16632
Parent terms: is a trunk somite; part of trunk paraxial mesenchyme
Aspect: anatomical structure

Genes expressed here (2):
- Pax1 (paired box 1): (TS15, RNA in situ) PMID:7915533
- Hoxd8 (homeobox D8): (TS15, RNA in situ) PMID:11311170
